Disease: Mixed hyperlipidemia (disorder)
Species: Homo sapiens
Database: DisGeNET, all sources
UMLS: C2047520
Class: Disease or Syndrome

Score below 0.1, mostly text-mined (6):
- APOE (apolipoprotein E)
- CETP (cholesteryl ester transfer protein)
- CHIT1 (chitinase 1)
- PPARA (peroxisome proliferator activated receptor alpha)
- SMPD1 (sphingomyelin phosphodiesterase 1)
- USF1 (upstream transcription factor 1)
